Organism: Homo sapiens
Source: Harmonizome dataset DISEASES Text-mining Gene-Disease Association Evidence Scores
Set type: disease
Association: gene-disease associations from automated text-mining of biomedical literature
Measurement: association by text-mining

Genes (268):
FUS, MDM2, CDK4, DDIT3, CLEC18C, CLEC18A, EWSR1, TSPAN31, HMGA2, CD34, PLAG1, YEATS4, CTAG1A, TP53, CTAG1B, SRSF10, ZFTA, AMDHD1, IPO9, TARDBP, CREB3L2, FLI1, CD68, MRTFB, HELB,
PTPRQ, PYROXD2, TAF15, PPARG, OTUB2, CALD1, DNPH1, ATF1, PAWR, FGF11, ARHGEF1, SMUG1, CDKN2A, OTUB1, ZIC1, CPM, NUP107, TLCD3A, MYOG, ETV1, RCBTB2, NPM3, NNAT, CDK19, MCF2,
EIF3M, MLANA, MFHAS1, DMRT2, EPHA5, LSM4, BCL2L13, MB, IGF1R, TRIM71, HBA1, EI24, AMOT, MIR190A, DLEU1, HBA2, STRBP, MIB1, NR4A3, CREB3L3, FRS2, TSFM, CHMP2B, MKNK2, NCOA2,
SOX21, PTPRR, PPP1CC, PTK7, MAGEA9, MAGEA9B, DNM3, ACRBP, LPCAT3, FGF13, PRRX1, PRCC, MDM4, LPP, NAV3, HRAS, PRAME, TSPAN1, NFKBIZ, CREB3L4, PDGFRA, SPEG, THRSP, DYRK2, FGF14,
PPP1CA, ENO2, HOXC13, ANG, FOXL1, PRRC2A, CD99, PPP2CA, IFI44, CDO1, PRG1, DLGAP5, SS18, CALB2, NF1, MCRIP2, APPL1, IER3, RB1, RAD51B, F8, SEMA4A, KRT75, YWHAH, PPARA,
DIO3, YBX1, SREBF1, TOP2A, ATP2A2, ECT2, PIK3CA, ANGPTL2, FBLN2, MTOR, TIMD4, CILK1, FOXO4, GNS, CTSC, PKP1, FLT1, ATF6, SCYL1, PAX7, PML, MIR145, NBPF8, LIPE, RCBTB1,
TNFRSF10B, NAB2, TCF12, CFD, COL14A1, MYOD1, THBS1, MSH2, NCAM1, ST13, FABP4, TPD52, CTAG2, POLB, CD248, SYT1, ESR1, OGA, LPL, HMGB2, AXL, MUC4, ESM1, AKT1, JUN,
ZNF217, TSPAN8, TGFBR3, AKT2, CLIP1, SOD2, C9orf72, PRC1, PDCD1LG2, PSMD10, BCL11B, BAGE2, BCL2A1, TLE1, ZHX2, MYC, CSN1S1, MMP2, LYZ, WT1, CYS1, REST, NR0B1, MIR214, ALK,
TERT, SCARB2, PTER, DDR2, RIPK2, PCSK1, PDGFB, CEBPB, AMBP, ARPP21, AKAP13, PAX3, SNAP23, NUP98, VAV1, MAGEA1, SRSF2, S100P, AGO2, COL11A2P1, COL11A2, MYF5, YARS1, RBL2, JUND,
IL24, HTN3, JMJD6, CEBPZ, COL1A1, SELENBP1, SMARCB1, CNOT2, ZKSCAN7, ITM2B, MAGEA3, SERPINE2, MPO, TRIM37, SULT2B1, ACTN4, PCNA, HNRNPDL, PRG4, HJV, PVALB, ANO1, TPM3, HNRNPC, ETV4,
DLK1, MARS1, NEBL, MNX1, FGF8, CHI3L1, MSX1, TUBA1A, CCND3, AURKA, PLIN2, CCND2, F2R, EIF4EBP1, PIDD1, E2F4, FOXO1, ESAM

Gene set: lipomatous cancer
